Gene list: positive regulation of sequestering of triglyceride
Species: Homo sapiens
Database: Harmonizome dataset GO Biological Process Annotations 2015
Description: Any process that increases the rate, frequency or extent of sequestering of triglyceride. Triglyceride sequestration is the process of binding or confining any triester of glycerol such that it is separated from other components of a biological system. (Gene Ontology, GO_0010890)
Link: http://amigo.geneontology.org/amigo/term/GO:0010890
Set type: biological process

Genes (7):
- LPL (lipoprotein lipase)
- PLIN5 (perilipin 5)
- FITM1 (fat storage inducing transmembrane protein 1)
- CIDEA (cell death inducing DFFA like effector a)
- FITM2 (fat storage inducing transmembrane protein 2)
- OSBPL11 (oxysterol binding protein like 11)
- APOC4 (apolipoprotein C4)
